Gene list: gnat1
Species: Homo sapiens
Database: Harmonizome dataset GeneRIF Biological Term Annotations
Description: guanine nucleotide binding protein (G protein), alpha transducing activity polypeptide 1. Transducin is a 3-subunit guanine nucleotide-binding protein (G protein) which stimulates the coupling of rhodopsin and cGMP-phoshodiesterase during visual impulses. The transducin alpha subunits in rods and cones are encoded by separate genes. This gene encodes the alpha subunit in rods. This gene is also expressed in other cells, and has been implicated in bitter taste transduction in rat taste cells. Mutations in this gene result in autosomal dominant congenital stationary night blindness. Multiple alternatively spliced variants, encoding the same protein, have been identified. [provided by RefSeq, Feb 2009] (NCBI Entrez Gene Database, 2779)
Set type: biological term
Association: gene-biological term associations from literature-supported statements describing functions of genes
Measurement: association by literature curation

Genes (3):
- CSRNP1 (cysteine and serine rich nuclear protein 1)
- GNAT1 (G protein subunit alpha transducin 1)
- SEMA3B (semaphorin 3B)
